D-tyrosyl-tRNA(Tyr) deacylase activity
Caenorhabditis elegans, Gene Ontology annotations

Catalysis of the reaction: D-tyrosyl-tRNATyr + H2O = D-tyrosine + tRNATyr. Removal of a D-tyrosine from a charged tRNA(Tyr).

Identifier: GO:0051500
Parent terms: is a D-aminoacyl-tRNA deacylase activity
Aspect: molecular function
Evidence codes: IBA biological aspect of ancestor

Genes annotated directly (1):
- pqn-68 (D-aminoacyl-tRNA deacylase): enables, IBA
